Organism: Homo sapiens
Source: Harmonizome dataset GO Biological Process Annotations 2025
Set type: biological process
Association: gene-biological process associations from curated gene annotations
Measurement: association by literature curation

Genes (7):
PEDS1, GNPAT, SELENOI, DHRS7B, PEX7, FAR1, AGPS

Gene set: glycerol ether biosynthetic process
The chemical reactions and pathways resulting in the formation of glycerol ethers, any anhydride formed between two organic hydroxy compounds, one of which is glycerol. (Gene Ontology, GO_0046504)
Link: http://amigo.geneontology.org/amigo/term/GO:0046504
